Set: H3K9ac liver mm9
Species: Mus musculus
Database: Enrichr library ENCODE Histone Modifications 2015
Set type: genes marked by a histone modification in a cell type, from ChIP-seq
Resource: http://genome.ucsc.edu/ENCODE/downloads.html

Genes (1999):
1110019D14Rik, 1110046J04Rik, 1110065P20Rik, 1500015A07Rik, 1600023N17Rik, 1700008J07Rik, 1700016H13Rik, 1700028I16Rik, 1700030J22Rik, 1700034P13Rik, 1700065D16Rik, 1700105P06Rik, 1700113A16Rik, 1810009A15Rik, 1810014B01Rik, 1810030O07Rik, 1810062O18Rik, 2300009A05Rik, 2310009B15Rik, 2310034G01Rik, 2310068J16Rik, 2310069G16Rik, 2410002F23Rik, 2510009E07Rik, 2610206C17Rik,
2700049A03Rik, 2810001G20Rik, 2810408I11Rik, 2810454H06Rik, 2900076A07Rik, 3110070M22Rik, 3300002I08Rik, 4732416N19Rik, 4833419F23Rik, 4833420G17Rik, 4833422C13Rik, 4930444P10Rik, 4930509E16Rik, 4930520O04Rik, 4930550C14Rik, 4930555B11Rik, 4930556M19Rik, 4930563E22Rik, 4931408D14Rik, 4933408J17Rik, 4933427E11Rik, 5031425E22Rik, 5033403H07Rik, 5730408K05Rik, 6230400D17Rik,
9330133O14Rik, 9330175M20Rik, 9430015G10Rik, 9430091E24Rik, 9930012K11Rik, A130010J15Rik, A330040F15Rik, A630066F11Rik, A930005H10Rik, AA986860, Aaas, Aak1, Aasdh, Aatf, Abca3, Abca8a, Abcb6, Abcb8, Abcc4, Abcd4, Abcf2, Abcf3, Abcg3, Abhd1, Abhd10,
Abhd15, Abhd17c, Abhd4, Abhd5, Abi2, Abtb1, Acadsb, Acbd3, Acd, Ace, Acot11, Acp3, Acsf2, Acsf3, Actc1, Actrt3, Acvr1c, Acvr2b, Adam17, Adam22, Adamtsl1, Adamtsl5, Adcy5, Adgb, Adgrg2,
Adgrl4, Adk, Ado, Adora2b, Adpgk, Adra2a, Aebp1, Afdn, Aftph, Ago1, Ago3, Ahi1, AI506816, AI597479, AI846148, Aifm1, Airim, Akap8, Akirin1, Akr1c20, Akr7a5, Aldh3a2, Aldh6a1, Alg10, Alkal1,
Amt, Anapc5, Ankef1, Ankle2, Ankmy2, Ankrd13c, Ankrd26, Ankrd29, Ankrd39, Ankrd40, Ankrd50, Anks3, Anln, Ap1b1, Ap1m2, Ap1s3, Ap3b1, Ap3m1, Ap3s1, Ap3s2, Apbb1ip, Apex2, Aph1b, Apip, Aplf,
Aplp2, Aqp3, Aqp8, Arap2, Areg, Arfgap1, Arhgap20, Arhgef39, Arhgef6, Arid4b, Arih2, Arl6, Arl5b, Arln, Armc9, Armcx5, Armh3, Arsk, Art4, Art5, Asb7, Ascl4, Asf1a, Aspa, Asxl2,
Atad1, Atad3a, Atg10, Atg13, Atp11a, Atp2b1, Atp5mg, Atp5pf, Atp6ap2, Atp6v1d, Atp8b2, Atpsckmt, Atrnl1, AU041133, Aup1, B230208H11Rik, B230219D22Rik, B3gnt7, B4galnt3, B4galt7, Baat, Bag4, Baiap2l1, Bbs10, Bbs12,
Bbs5, BC002163, BC005764, BC020402, BC023829, BC024978, BC026590, BC031181, BC031361, BC051628, BC052040, Bcam, Bcap29, Bco2, Bend3, Bet1, Bicc1, Bin3, Blzf1, Bmper, Bmpr1a, Bnip2, Bod1, Bola1, Boll,
Brat1, Brca2, Brcc3, Brd9, Brk1, Brwd1, Bsn, Bspry, Btaf1, Btbd9, Btn1a1, Bub1b, Bud13, Bysl, C130036L24Rik, C1d, C1galt1c1, C1ra, C330013E15Rik, C530005A16Rik, C8a, C920021L13Rik, Ca12, Ca13, Ca3,
Cacna2d1, Cacybp, Cad, Cadps2, Calml4, Calr3, Camsap1, Cand1, Capg, Caprin2, Card10, Carm1, Carmil3, Casd1, Cask, Casp8ap2, Catsper2, Cblc, Cby1, Ccar1, Ccdc122, Ccdc124, Ccdc134, Ccdc138, Ccdc15,
Ccdc160, Ccdc167, Ccdc39, Ccdc43, Ccdc47, Ccdc51, Ccdc57, Ccdc59, Ccdc66, Ccdc8, Ccn1, Ccna2, Ccnb1, Ccne2, Ccnq, Ccnt2, Ccser2, Cd164, Cd24a, Cd37, Cd55, Cd99l2, Cdc123, Cdc14a, Cdc14b,
Cdc20, Cdc42ep2, Cdc7, Cdh24, Cdk10, Cdk19, Cdk5rap2, Cdk8, Cdkl5, Cdr2, Cebpz, Celf5, Cenpa, Cenpe, Cenpn, Cenpt, Cenpu, Cep20, Cep295, Cep350, Cep72, Cep76, Cep83os, Cep89, Cept1,
Cercam, Cerox1, Ces1b, Cetn3, Cetn4, Cfap119, Cfap263, Cfap300, Cfap410, Cfap418, Cfap45, Cfap91, Ch25h, Chchd1, Chchd2l2, Chd1, Chd1l, Chd2, Chfr, Chka, Chlsn, Chmp4c, Chn1, Chn2, Chpt1,
Chrna4, Chst11, Ciao1, Ciao2a, Cib2, Cilk1, Cited1, Cited2, Ckap2, Clcn3, Cldn34c1, Clip1, Clns1a, Cltc, Cmklr1, Cmss1, Cmtr2, Cnih3, Cnot2, Cnot6l, Cnot8, Cnpy4, Coa7, Cog4, Cog5,
Cog8, Col12a1, Col16a1, Col1a2, Col25a1, Col8a2, Copb2, Cops7a, Cops7b, Cops8, Cox16, Cox7a1, Coxfa4, Cp, Cpap, Cpe, Cplane1, Cpox, Cpsf4, Cpt1a, Cpxm1, Cracdl, Cramp1, Crlf3, Crnkl1,
Crocc, Crygn, Cryl1, Cse1l, Csf3r, Cstf1, Cstf3, Ctdnep1, Ctdspl2, Ctf1, Ctnna1, Ctnna3, Cul3, Cwc15, Cx3cl1, Cxcl1, Cyp2c23, Cyp2j9, Cyp7a1, D030025P21Rik, D130043K22Rik, D330050G23Rik, D630041G03Rik, D630045J12Rik, D930020B18Rik,
Dab1, Dars1, Daxx, Dbf4, Dcaf1, Dcaf13, Dchs1, Dck, Dclre1b, Dcp2, Dctn1, Dctn4, Dcun1d3, Ddhd2, Ddx1, Ddx20, Ddx25, Ddx31, Ddx5, Ddx55, Ddx59, Cr2, Degs1, Depdc1a, Depdc1b,
Dera, Derl1, Derl3, Desi1, Dffb, Dgcr6, Dgka, Dgkh, Dhdds, Dhrs11, Dhrs13, Dhtkd1, Dhx15, Dhx30, Dhx35, Diablo, Diaph3, Dicer1, Dimt1, Dipk1a, Dis3l2, Disc1, Dixdc1, Dlec1, Dlgap3,
Dmtf1, Dmxl1, Dmxl2, Dna2, Dnaaf11, Dnaaf8, Dnaja2, Dnajb11, Dnajb3, Dnajb9, Dnajc17, Dnajc30, Dnajc6, Dnal4, Dock2, Dock7, Dock9, Dok7, Dpf2, Dph3, Dram1, Dram2, Drap1, Drosha, Dscc1,
Dsn1, Dtx3, Dus4l, Dusp10, Dusp14, Dusp15, Dusp22, Dusp23, Dusp3, Dusp9, Dync1li1, Dync2i1, Dync2i2, E030018B13Rik, E130018N17Rik, E2f7, E530011L22Rik, Eapp, Ebpl, Ecd, Echdc1, Eef1akmt1, Eef1akmt2, Efcab14, Efcab7,
Efemp2, Efhb, Efhc1, Efna2, Efna3, Efnb2, Eftud2, Egfem1, Egln1, Eif2b5, Eif2s3x, Eif2s3y, Eif3j1, Eif3j2, Eif3l, Eif3m, Eif4e3, Eif5, Eif6, Eipr1, Elac1, Elapor2, Elf3, Ell3, Elmod2,
Eloc, Elp1, Elp3, Elp4, Elp5, Emc10, Eme2, Emid1, Emsy, Eng, Eno2, Eno4, Enpp5, Eola1, Ep300, Epb41l4aos, Epha3, Erc1, Ercc3, Ercc6l2, Ereg, Erfe, Ergic2, Ergic3, Eri2,
Erich1, Erlin2, Erln, Erp29, Erp44, Esf1, Espl1, Espn, Etf1, Etfrf1, Etohd2, Ets2, Etv6, Evc2, Exo1, Exo5, Exoc2, Exoc3, Exoc3l4, Exoc7, Exosc8, Extl2, Ezr, Fa2h, Faap20,
Fam120b, Fam151b, Fam171b, Fam199x, Fam204a, Fam229b, Fam78b, Far1, Farp2, Fars2, Fastkd2, Fastkd3, Fat4, Faxc, Fbln7, Fbxl12os, Fbxl21, Fbxl5, Fbxo10, Fbxo17, Fbxo25, Fbxo32, Fbxo4, Fbxo41, Fbxo43,
Fbxo44, Fbxo48, Fbxw2, Fbxw4, Fem1b, Fga, Fgd6, Fgf1, Fgf2, Fgf21, Fgfr1op2, Fggy, Fhip1b, Fhl1, Fhod3, Fig4, Fkbp14, Fkbp3, Fkbp7, Fkrp, Flvcr2, Fndc5, Focad, Foxa1, Fpgt,
Frs2, Fstl1, Ftx, Fubp3, Fundc2, FUT10, Fyttd1, Fzd2, Fzd4, G2e3, G3bp1, G6pc3, Gabarapl2, Azin2, Gal3st1, Gatc, Gatd1, Gatd3a, Gatm, Gbe1, Gbp2, Gcc2, Gdpd1, Gemin6, Gemin7,
Gfm2, Gfod2, Ggt7, Gimd1, Ginm1, Gipc2, Gipc3, Gk5, Gkap1, Gli3, Glrb, Glt28d2, Glt8d1, Glud1, Glyr1, Gm10052, Cycs, Gm10941, Gm12522, Gm13363, Gm14023, Gm14379, Gm15441, Gm15760, Gm16023,
Gm16386, Gm16861, Gm16894, Gm16897, Gm19522, Gm19619, Gm19705, Gm19710, Gm1976, Gm20556, Gm2093, Gm4890, Gm4952, Gm5643, Gm6793, Gm7008, Gm7334, Gm9776, Gm9895, Gmeb1, Gnaz, Gnb4, Gng11, Gnl1, Gnl3l,
Gnpnat1, Gnptg, Golga1, Golm2, Golt1b, Gpalpp1, Gpam, Gpat3, Gpatch11, Gpatch4, Gpn3, Gpr146, Gpr153, Gpr155, Gpr156, Gpr19, Gpr3, Gpr75, Gprasp1, Gprasp3, Gprc5a, Gps2, Gpsm2, Gpx8, Gramd2b,
Grap, Grcc10, Grid1, Grik4, Grin2d, Grip1, Gripap1, Grk4, Gsap, Gsdme, Gstcd, Gstm5, Gsto2, Gtf2h3, Gtf3c2, Gtf3c4, Gtf3c6, Gtpbp10, H2-D1, H2-K2, H2-L, H2ac12, H2ac15, H2ac21, H2ac25,
H2ac4, H2ac6, H2bc15, H2bc18, H2bc8, H3c2, H3c4, H4c1, Hadhb, Hapstr2, Haus6, Hax1, Hc, Hddc2, Hdlbp, Heatr1, Hebp2, Hectd2, Helq, Hemk1, Herc1, Hexd, Hexim1, Hfm1, Hint3,
Hip1, Hirip3, Hivep2, Hltf, Hmcn1, Hmga1b, Hmgn1, Hnf4g, Hnrnpa0, Hnrnpa1, Hnrnpa2b1, Hnrnpa3, Hnrnph2, Hnrnph3, Hnrnpl, Hnrnpr, Hnrnpul1, Homer3, Hook1, Hook2, Hoxb4, Hpgd, Hps4, Hpse, Hrk,
Hs3st6, Hs6st3, Hscb, Hsd11b2, Hsp90aa1, Hsp90b1, Hspa14, Hspa1l, Hspa9, Hspb2, Hspbap1, Hspbp1, Hspd1, Htatsf1, Htra1, Htt, Hunk, Hycc2, Hyls1, Idh2, Ids, Ier2, Ifit1, Ifitm10, Ifnlr1,
Ift172, Ift20, Ift22, Ift38, Ift57, Ift74, Igfbp1, Igsf10, Ik, Ikbke, Ikbkg, Ikzf2, Ikzf3, Ikzf4, Il15, Il20ra, Il27ra, Il34, Immp1l, Ing4, Ino80, Insc, Rif1, Insyn1, Ints7,
Ipo13, Iqcb1, Iqgap1, Irak4, Irs3, Isg20l2, Isoc2a, Itfg1, Itga2, Itgb1, Itih5, Itpa, Ivns1abp, Izumo4, Jpt2, Kank1, Kank4, Kat8, Kbtbd3, Kbtbd7, Kbtbd8, Kcnab2, Kcng3, Elk1, Kcnn4,
Kctd10, Kctd2, Kdelr2, Kdm1b, Kdm4a, Khdrbs1, Kif18b, Kif20a, Kif22, Kif23, Kif24, Kif2c, Kifc2, Kifc5b, Klf3, Klhdc1, Klhdc10, Klhdc4, Klhl26, Klhl32, Klkb1, Mafa, Kmo, Kmt2a, Kpna1,
Kpnb1, Kremen1, Krt222, Ksr2, L3mbtl1, Lamb2, Lamc1, Lamtor3, Large2, Larp1, Larp6, Lars2, Lats1, Lclat1, Lekr1, Leprotl1, Letm1, Letm2, Lgals1, Lima1, Lims1, Lin9, Lipt1, Lman2l, Lmbr1,
Lmbrd1, Lmcd1, Lmf2, Lmo4, LOC100503496, Lpar2, Lpin2, Lrfn1, Lrguk, Lrif1, Lrp12, Lrrc14, Lrrc28, Lrrc61, Lrrc73, Lrrc8b, Lrrk1, Lrrk2, Lrwd1, Lsg1, Lxn, Ly96, Lypd6, Lyst, Lzic,
Macf1, Mad2l1, Mad2l2, Magoh, Malt1, Man1b1, Mansc1, Map2, Map2k6, Map3k5, Map3k7, Map3k9, Map4k3, Gckr, Mapk11, Mapk6, Mapk7, Mapkbp1, Marchf3, Marchf8, Mast2, Mat2a, Matcap2, Matk, Mbd4,
Mblac2, Mboat1, Mboat2, Lpcat4, Mboat7, Mcam, Mcc, Mchr1, Mcm2, Mcm3, Mcm3ap, Mcm4, Mcm5, Mcm6, Mdh1, Mdn1, Me3, Med13, Med13l, Med21, Med23, Megf9, Memo1, Mertk, Metap1, Mettl13,
Mettl17, Mettl18, Mettl4, Mettl8, Mfap3l, Mfsd2b, Mgarp, Mia2, Micu3, Mier1, Miip, Mir142, Mir152, Mir199a-2, Mir219a-1, Mir23a, Mir27a, Mir3077, Mir3093, Mir320, Mir330, Mir34b, Mir5103, Mir5136, Mis18a,
Mis18bp1, Mitf, Mix23, Mlph, Mmd2, Mmp11, Mmrn2, Mms22l, Mmut, Moap1, Mon1b, Mpdu1, Mpp3, Mpv17, Mpz, Mpzl1, Mpzl3, Mre11a, Mrfap1, Mroh1, Mrpl1, Mrpl15, Mrpl18, Mrpl24, Mrpl38,
Mrpl46, Mrpl51, Mrps11, Mrps12, Mrps14, Mrps16, Mrps34, Msh2, Msl3l2, Msrb3, Msto1, Mtbp, Mtfp1, Mtg2, Mtmr2, Mtnr1a, Mtrr, Mycbp, Myh14, Myl12b, Myl9, Naa38, Naalad2, Nab1, Nacc2,
Naf1, Nagk, Nat8f4, Nat8f5, Ncam2, Ncapg2, Ncaph, Ncdn, Ncoa7, Ncs1, Ndufa2, Ndufaf2, Ndufaf8, Ndufb5, Ndufs5, Ndufs6, Ndufv1, Ndufv2, Nedd8, Neil2, Nek4, Nek5, Nelfa, Nemf, Neo1,
Nfe2l1, Nfkbib, Ngly1, Nicn1, Nicol1, Nipa2, Nipal3, Nkapl, Nmb, Nme2, Nol3, Arc, Nol8, Nol9, Nono, Nop16, Nop56, Nox4, Npat, Npc2, Npl, Nprl2, Nprl3, Nr0b2, Nrdc, Nrip3,
Nrm, Nsa2, Nsg1, Nt5c3b, Nt5dc3, Nt5e, Nthl1, Ntn3, Nucb2, Nucleolin, Nudt18, Nudt21, Nufip1, Numb, Nup37, Nup85, Nup93, Nxpe3, Nxt1, Oas1b, Oat, Oaz2, Odad4, Ogfod1, Ogfod2,
Ogfrl1, Ogg1, Oip5, Oit3, Olfml2a, Opa3, Orc6, Osgep, Osgepl1, Osgin2, Otud4, Oxnad1, P3h2, P3h3, P3h4, Pa2g4, Pabpc1, Pabpc5, Pabpn1, Pacrgl, Pafah2, Pak1ip1, Pakap, Palmd, Pals1,
Pamr1, Pan3, Pard6a, Parp2, Parpbp, Parva, Patl1, Paxbp1, Pbx4, Pcbp3, Pcdhgb6, Pcid2, Pcmtd1, Pcnp, Pdap1, Pdcd10, Pdcd2, Pde7b, Pdgfd, Pdhb, Pdia3, Pdk3, Pdss1, Pdxk-ps, Pdzd11,
Pecr, Peli3, Pet100, Pex11a, Pex13, Pfdn1, Pfdn6, Pgap2, Pgm3, Pgpep1l, Phactr2, Phf19, Phf2, Phka1, Phkb, Phospho1, Pidd1, Pigb, Pigbos1, Pigg, Pigw, Pigyl, Pih1d1, Pik3c2a, Pik3r2,
Pikfyve, Pin1, Pip4p1, Pitrm1, Pkd2l2, Pkdrej, Pkhd1, Pkn2, Pla2g2c, Plaa, Plagl1, Platr22, Plcb2, Plcd1, Pld3, Plek2, Plekhg5, Plekhg6, Plekhm1, Plekhm3, Plgrkt, Plk1, Plppr5, Plxdc1, Plxna3,
Pmvk, Pnp2, Pnpla7, Pnpla8, Pnpt1, Poc1a, Pofut2, Pola1, Pole2, Pole3, Polg2, Polq, Polr1has, Polr2f, Polr3d, Polr3f, Pomt1, Pomt2, Pop1, Pop4, Porcn, Pot1a, Pou2f2, Pou3f1, Ppcs,
Ppfia2, Ppfibp2, Ppil3, Ppip5k2, Ppme1, Ppp1r16a, Ppp1r36dn, Ppp1r3c, Ppp2ca, Ppp4c, Ppp4r3b, Ppp4r4, Ppp6c, Ppt1, Ppwd1, Praf2, Prc1, Prdm4, Prdm6, Prdx2, Prelid1, Prelid2, Prelid3a, Prelid3b, Prickle2,
Prickle3, Prkaa2, Prkaca, Prkar2a, Prkcsh, Pkd1, Prkn, Prkrip1, Prnp, Prorsd1, Pros1, Proser1, Prpf4, Prpf40b, Prpf6, Prpsap2, Prr3, Prr7, Prss23, Prxl2a, Psat1, Psen1, Psenen, Psmb7, Psmc3ip,
Psme1, Psmg1, Psrc1, Ptbp3, Ptch2, Tep1, Ptgfrn, Ptgis, Pthlh, Ptk2, Ptp4a1, Ptp4a2, Ptrh1, Ptrhd1, Pum3, Pygo1, Qrich1, Qtrt2, Rab15, Rab18, Rab19, Rab2b, Rab30, Rab38, Rabepk,
Rabl2, Rad1, Rad51c, Rad9a, Rad9b, Ramac, Ranbp3l, Rap1b, Rap1gap, Rap1gds1, Rap2b, Rapgef4, Rasgef1a, Rasl10a, Rasl11b, Rasl12, Rasl2-9, Rb1, Rbbp5, Rbfa, Rbis, Rbl1, Rbm12b1, Rbm19, Rbm24,
Rbm4, Rbm43, Rbm4b, Rbm6, Rbx1, Reep2, Rel, Relch, Rere, Resf1, Retreg1, Rfx3, Rgs10, Rgs12, Rgs2, Rgs22, Rhob, Ric1, Ric8b, Rida, Rimkla, Rassf4, Riok2, Rita1, Rmdn1,
Rmnd5a, Rmnd5b, Rmp24, Rnd1, Rnd2, Rnf11, Rnf111, Rnf113a1, Rnf125, Rnf166, Rnf20, Rnf227, Rnf40, Rnf43, Rnh1, Romo1, Rp2, Rpain, Rpap1, Rpap2, Rpf1, Rpf2, Rpl15, Rpl4, Rpl7l1,
Rpp30, Rps12, Rps21, Rps27l, Rps28, Rps4l, Rps6ka2, Rps6kb1, Rpusd1, Rpusd4, Rras, Rrm2b, Rrn3, Rsbn1l, Rsf1, Rsl1d1, Rsph3b, Rsph9, Rsrp1, Rsu1, Rtkn2, Rtn4r, Rtraf, Rufy1, Rundc1,
Rundc3a, Rundc3b, Rybp, S1pr5, Saal1, Sack1d, Sack1f, Samd5, Sanbr, Sap30bp, Sapcd2, Sar1a, Sardh, Sarm1, Sbf2, Sbspon, Scaper, Sccpdh, Scfd1, Sct, Scyl2, Sdcbp2, Sdf2, Sdf4, Sdhc,
Sec22c, Sec24b, Sec61a1, Selenoi, Sema5b, Senp2, Septin11, Septin6, Septin7, Serac1, Serf1, Sergef, Serpinb9, Aig1, Sft2d2, Sfxn3, Sfxn4, Sgf29, Sgk2, Sgms1, Sgsm2, Sh2b1, Sh2d4a, Sh2d5, Sh3bgrl2,
Sh3bp4, Sh3yl1, Shd, Shf, Shisal2a, Shpk, Shroom3, Siae, Siah1a, Sike1, Sir2l1, Sirt1, Siva1, Slc10a7, Slc12a6, Slc12a9, Slc13a5, Slc14a1, Slc17a2, Slc18a1, Rfc1, Slc19a3, Slc1a1, Slc1a4, Slc20a2,
Slc22a21, Slc25a26, Slc25a27, Slc25a35, Slc25a36, Slc25a4, Slc26a6, Slc29a2, Slc2a10, Slc2a2, Slc2a8, Slc35a4, Slc35a5, Slc35d1, Slc35e1, Slc35f5, Slc36a4, Slc39a10, Slc3a2, Slc41a1, Slc47a1, Slc52a2, Slc66a3, Slc67a2, Slc6a12,
Slc7a6os, Slc7a7, Slc9a8, Slco3a1, Slco4c1, Slf2, Slfn9, Sltm, Smad2, Smad4, Smagp, Smc1a, Smg1, Smg9, Smim13, Smim30, Smim43, Smkr1-ps, Smurf1, Snai3, Snd1, Snhg1, Snhg5, Snora17, Snord17,
Snord1c, Snord58b, Snrnp200, Snx14, Snx17, Snx21, Snx6, Acat2, Xdh, Spa17, Spag5, Spast, Spata7, Spats2l, Spdl1, Specc1, Spef1, Spidr, Spmip4, Sppl2a, Spsb4, Sptlc1, Sqstm1, Srebf2, Srgap1,
Srpra, Srrd, Srsf6, Ssbp2, Ssh2, Ssna1, St6galnac2, St6galnac4, St7, St8sia4, Stab2, Stam, Stard3, Stard3nl, Stat3, Steep1, Stim1, Stk11, Stk24, Stk26, Stk33, Stmn1, Stox1, STRA13, Strip2,
Stub1, Stx12, Stx4a, Suclg2, Sucnr1, Sun3, Supt3, Supt6, Suv39h2, Swi5, Syce2, Syf2, Syngr1, Synpo2, Synrg, Syp, Sypl2, Tada2a, Taf2, Taf7, Tapt1, Tasp1, Tatdn2, Tatdn3, Tbc1d15,
Tbc1d19, Tbck, Tbl1xr1, Tbl3, Tbpl1, Tc2n, Tcea2, Me1, Tcf19, Tcp11l1, Tcta, Tead1, Tek, Tert, Tex12, Tex22, Tex9, Tfb1m, Tfb2m, Thada, Thap12, Thap6, Thnsl1, Thumpd3, Thyn1,
Tigd3, Tinf2, Tle2, Tm9sf1, Tm9sf3, Tma7, Tmcc1, Tmco1, Tmed5, Tmem107, Tmem117, Tmem121b, Tmem128, Tmem129, Tmem144, Tmem147, Tmem154, Tmem161b, Tmem167, Tmem169, Tmem177, Tmem178, Tmem184b, Tmem185b, Tmem218,
Tmem221, Tmem230, Tmem234, Tmem237, Tmem33, Tmem42, Tmem45a, Tmem53, Tmem59, Tmem63b, Tmem65, Tmem68, Tmem9b, Tmod1, Tmt1a, Tmtc3, Tmx3, Tnfaip6, Tnfrsf11b, Tnfrsf25, Tnfsf13, Tnks2, Tnpo2, Tnpo3, Tomm40,
Topbp1, Tor1aip2, Tox3, Tpgs2, Tpk1, Tpp2, Tpx2, Traf3ip2os1, Trafd1, Traip, Tram1, Trank1, Trappc11, Triap1, Trim2, Trim23, Trim44, Trim45, Trim62, Trim68, Trip12, Trmt10b, Trmt10c, Trmt1l, Tro,
Trpm6, Tsc22d2, Tsga10, Tsn, Tspan14, Tspo, Tspyl3, Tsr3, Tssk6, Ttc14, Ttc19, Ttc27, Ttc8, Ttf2, Ttll1, Tube1, Tubgcp3, Tug1, Tvp23b, Txnl4b, Tyw3, Tyw5, U2surp, Uaca, Ubap2,
Ubap2l, Ube2c, Ube2e2, Ube2k, Ube2n, Ube2t, Ube3d, Ubfd1, Ubl7, Ublcp1, Ubr7, Ubtd1, Ubtd2, Ubxn10, Ubxn2a, Ubxn8, Uchl5, Ufd1, Ufsp1, Ugcg, Ugp2, Ulk2, Umad1, Unc45a, Uqcc2,
Uqcrc2, Usf2, Uso1, Usp1, Usp10, Usp20, Usp27x, Usp3, Usp43, Usp47, Usp5, Usp6nl, Utp14a, Utp25, Uxt, Vars2, Vaultrc5, Vcf1, Vcpkmt, Vdac1, Vegfc, Vgll3, Vill, Vipr2, Vma22,
Vmp1, Vps16, Vps25, Vps26a, Vps28, Vps37a, Vps72, Vsig10, Vwa1, Wars1, Wasf1, Washc1, Washc2, Washc4, Wdfy3, Wdhd1, Wdr11, Wdr19, Wdr20, Wdr31, Wdr35, Wdr41, Wdr55, Wdr62, Wdr74,
Wfs1, Wipf1, Wnk4, Wnt2b, Wnt5a, Wnt9a, Wwc2, Wwp2, Xk, Xpc, Xpo4, Xpo5, Xpo7, Xrcc1, Xrcc2, Rad51, Xrcc4, Xrcc5, Ybx1, Yeats4, Yes1, Yipf1, Yipf2, Ykt6, Yrdc, Ywhag,
Ywhaq, Zbed6, Zbp1, Zbtb2, Zbtb26, Zbtb3, Zc2hc1a, Zc3h12d, Zc3h13, Zc3h15, Zc3hc1, Zcchc14, Zcchc7, Zdhhc13, Zdhhc16, Zdhhc24, Zdhhc6, Zer1, Zfand3, Zfand5, Zfc3h1, Zfp14, Zfp142, Zfp185, Zfp189,
Zfp2, Zfp229, Zfp266, Zfp27, Zfp3, Zfp300, Zfp341, Zfp369, Zfp37, Zfp383, Zfp389, Zfp397, Zfp407, Zfp429, Zfp438, Zfp445, Zfp454, Zfp458, Zfp459, Zfp512b, Zfp516, Zfp52, Zfp54, Zfp572, Zfp579,
Zfp595, Zfp618, Zfp647, Zfp65, Zfp661, Zfp664, Zfp688, Zfp69, Zfp697, Zfp706, Zfp709, Zfp760, Zfp770, Zfp780b, Zfp781a, Zfp783, Zfp784, Zfp786, Zfp790, Zfp800, Zfp820, Zfp850, Zfp869, Zfp873, Zfp874a,
Zfp9, Zfp939, Zfp948, Zfp953, Zfp956, Zfp963, Zfp975, Zfp976, Zfp994, Zfpl1, Zfta, Zfyve16, Zhx3, Zkscan6, Zkscan8, Zmat3, Zmym1, Zmym4, Znhit3, Zswim6, Zswim7
